Relations of Homo sapiens CTBS in curated interaction databases, through Pathway Commons

CTBS interacts with ACAD10 (BioGRID) [PMID 35831314]; BTLA (BioGRID) [PMID 33961781]; CMA1 (BioGRID) [PMID 33961781]; DEFA1 (IntAct/BioGRID) [PMID 28514442, 33961781]; DEFA1B (IntAct/BioGRID) [PMID 28514442, 33961781]; DEFB110 (BioGRID) [PMID 33961781]; DEFB123 (BioGRID) [PMID 33961781]; DEFB135 (BioGRID) [PMID 33961781]; DEFB136 (BioGRID) [PMID 33961781]; EDN3 (BioGRID) [PMID 33961781]; ELAVL1 (BioGRID) [PMID 19322201]; ELSPBP1 (BioGRID) [PMID 33961781]; FBXO2 (BioGRID) [PMID 33961781]; FBXO6 (BioGRID) [PMID 33961781]; FBXW8 (BioGRID) [PMID 31343991]; IDS (BioGRID) [PMID 33961781]; IGF2R (BioGRID) [PMID 33961781]; LILRA5 (BioGRID) [PMID 33961781]; MARVELD2 (IntAct/BioGRID) [PMID 28514442, 33961781]; NDP (BioGRID) [PMID 33961781]; NXPH3 (BioGRID) [PMID 33961781]; PATE1 (BioGRID) [PMID 33961781]; PCP4 (BioGRID) [PMID 33961781]; PRG2 (BioGRID) [PMID 33961781]; PTDSS1 (BioGRID) [PMID 33961781].
CTBS interacts with RELB (IntAct/BioGRID) [PMID 28514442, 33961781]; RIGI (BioGRID) [PMID 32513696]; ST7 (BioGRID) [PMID 33961781]; TMEM25 (BioGRID) [PMID 33961781]; TMPRSS5 (BioGRID) [PMID 33961781].